Seckel syndrome 2
Xenopus tropicalis, Alliance of Genome Resources disease annotations

A Seckel syndrome characterized by growth retardation, microcephaly with impaired intellectual development, and a characteristic facial appearance that has material basis in homozygous mutation in the RBBP8 gene on chromosome 18q11.

Identifier: DOID:0070013
Synonyms: bird-headed dwarfism 2; microcephalic primordial dwarfism 2; SCKL2; Seckel-type dwarfism 2
Parent terms: is a Seckel syndrome; is a microcephaly; is a Dwarfism
Evidence codes: IEA electronic annotation

Associated genes (1):
- rbbp8 (retinoblastoma binding protein 8): implicated via orthology, IEA based on RBBP8 (Hsa)
